Organism: Homo sapiens
Source: Harmonizome dataset TISSUES Text-mining Tissue Protein Expression Evidence Scores
Set type: tissue
Association: protein-tissue associations from automated text-mining of biomedical literature
Measurement: association by text-mining

Genes (134):
MITF, DCT, TYR, EDN3, TYRP1, SOX10, KITLG, EDNRB, PAX3, ADAMTS20, POU3F2, OCA2, FOXD3, KIT, LRMDA, ADAMTS9, ASIP, FGF2, TFAP2E, HPS6, MLANA, MGRN1, CDH20, CA11, GABRB1,
MIR211, PPP1R12A, MAGOH, MAGOHB, CHST15, WNT3A, FZD4, TBX2, TEC, PMEL, SNAI2, MC1R, PON1, RNF25, PRKACA, TFE3, NOTCH2NLA, NOTCH2, RBPJ, EDN2, TXK, LYST, CDH7, RBM15, BMP4,
HPS1, RAPH1, RAC3, GPI, EPHB2, RAC1, FZD3, CDH19, ATRN, SOX9, CLCN2, MYO5A, PLP1, PERP, RAB32, GPR143, SLC45A2, SLC17A5, HMX2, RAB21, RAB27A, TRPM1, ERBB3, POMC, FZD7,
LEF1, NOTCH1, GPNMB, CTBP2, RAB38, ELAVL2, CDC45, SORL1, RB1, MCM6, SOX5, TEK, ALDH1A2, GBX2, EMX1, FABP7, CDH2, MLPH, ZMPSTE24, WNT7A, THEM4, TPM3, TCF12, PDGFRA, HDAC1,
CA14, RAB8A, EDN1, SRRM1, GLB1, CHIA, GREM2, MYO7A, EMX2, ADAMTS1, TBX3, B3GAT1, NRAS, CA6, EFNB1, E2F4, GRB2, ADAMTS5, LRP6, IKBKG, LAMP1, CD8A, ZEB2, NES, HRAS,
GDF15, CD47, SIRPA, WNT5A, IDH1, F10, FSCN1, CHEK1, HDC

Gene list: melanoblast
A precursor cell of a melanocyte or melanophore. (BRENDA Tissue and Enzyme Source Ontology, BTO_0003217)
